Cell type: Embryonic stem cells
Species: Homo sapiens
Database: PanglaoDB
Organ: Zygote
Germ layer: Epiblast

Canonical markers (63):
- CD24 (CD24 molecule)
- CD59 (CD59 molecule (CD59 blood group))
- CD9 (CD9 molecule)
- CDH1 (cadherin 1)
- CRIPTO (cripto, EGF-CFC family member)
- CTNNB1 (catenin beta 1)
- DNMT3B (DNA methyltransferase 3 beta)
- DPPA2 (developmental pluripotency associated 2)
- DPPA3 (developmental pluripotency associated 3)
- DPPA4 (developmental pluripotency associated 4)
- DPPA5 (developmental pluripotency associated 5)
- EPCAM (epithelial cell adhesion molecule)
- ESRRB (estrogen related receptor beta)
- FBXO15 (F-box protein 15)
- FOXD3 (forkhead box D3)
- FUT4 (fucosyltransferase 4)
- GDF3 (growth differentiation factor 3)
- GJB1 (gap junction protein beta 1)
- GJB4 (gap junction protein beta 4)
- GJC1 (gap junction protein gamma 1)
- HES1 (hes family bHLH transcription factor 1)
- HHEX (hematopoietically expressed homeobox)
- HMGA2 (high mobility group AT-hook 2)
- IL6ST (interleukin 6 cytokine family signal transducer)
- ITGA6 (integrin subunit alpha 6)
- ITGB1 (integrin subunit beta 1)
- KHDC3L (KH domain containing 3 like, subcortical maternal complex member)
- KIT (KIT proto-oncogene, receptor tyrosine kinase)
- KITLG (KIT ligand)
- KLF4 (KLF transcription factor 4)
- L1TD1 (LINE1 type transposase domain containing 1)
- LEF1 (lymphoid enhancer binding factor 1)
- LIFR (LIF receptor subunit alpha)
- LMNA (lamin A/C)
- NACC1 (nucleus accumbens associated 1)
- NANOG (Nanog homeobox)
- NR6A1 (nuclear receptor subfamily 6 group A member 1)
- PECAM1 (platelet and endothelial cell adhesion molecule 1)
- PIWIL1 (piwi like RNA-mediated gene silencing 1)
- PIWIL2 (piwi like RNA-mediated gene silencing 2)
- PIWIL4 (piwi like RNA-mediated gene silencing 4)
- PML (PML nuclear body scaffold)
- POU5F1 (POU class 5 homeobox 1)
- PROM1 (prominin 1)
- PUM2 (pumilio RNA binding family member 2)
- SALL4 (spalt like transcription factor 4)
- SMAD1 (SMAD family member 1)
- SMAD2 (SMAD family member 2)
- SMAD3 (SMAD family member 3)
- SMAD4 (SMAD family member 4)
- SMAD5 (SMAD family member 5)
- SMAD9 (SMAD family member 9)
- SOX15 (SRY-box transcription factor 15)
- SOX2 (SRY-box transcription factor 2)
- STAT3 (signal transducer and activator of transcription 3)
- TAF8 (TATA-box binding protein associated factor 8)
- TEX19 (testis expressed 19)
- THY1 (Thy-1 cell surface antigen)
- TRIM28 (tripartite motif containing 28)
- TRIM6 (tripartite motif containing 6)
- UTF1 (undifferentiated embryonic cell transcription factor 1)
- ZFP42 (ZFP42 zinc finger protein)
- ZFX (zinc finger protein X-linked)

Other markers (20):
- PITX2 (paired like homeodomain 2)
- ALPP (alkaline phosphatase, placental)
- ITGA4 (integrin subunit alpha 4)
- BCL3 (BCL3 transcription coactivator)
- ZIC1 (Zic family zinc finger 1)
- SUMO2 (small ubiquitin like modifier 2)
- KCNIP3 (potassium voltage-gated channel interacting protein 3)
- PCGF2 (polycomb group ring finger 2)
- HOXB5 (homeobox B5)
- SLC46A2 (solute carrier family 46 member 2)
- ABCG2 (ATP binding cassette subfamily G member 2 (JR blood group))
- PRDM5 (PR/SET domain 5)
- MYC (MYC proto-oncogene, bHLH transcription factor)
- ZSCAN10 (zinc finger and SCAN domain containing 10)
- ANO6 (anoctamin 6)
- PODXL (podocalyxin like)
- FZD1 (frizzled class receptor 1)
- BNIP3 (BCL2 interacting protein 3)
- CDK8 (cyclin dependent kinase 8)
- GAL (galanin and GMAP prepropeptide)
